GO term: protein-arginine omega-N monomethyltransferase activity
Species: Aspergillus nidulans FGSC A4
Database: Gene Ontology annotations
Description: Catalysis of the addition of a methyl group to either of the unmethylated terminal nitrogen atoms (also called omega nitrogen) in peptidyl-arginine to form an omega-N-G-monomethylated arginine residue. The reaction is S-adenosyl-L-methionine + [protein]-L-arginine = S-adenosyl-L-homocysteine + [protein]-Nomega-methyl-L-arginine.
Identifier: GO:0035241
Synonyms: protein arginine omega-N monomethylase activity
Parent terms: is a protein-arginine N-methyltransferase activity
Aspect: molecular function
Evidence codes: IBA biological aspect of ancestor

Genes annotated directly (1):
- ANIA_10189 (SAM-dependent methyltransferase): enables, IBA
